xpd
Homo sapiens, Harmonizome dataset GeneRIF Biological Term Annotations

Set type: biological term
Association: gene-biological term associations from literature-supported statements describing functions of genes
Measurement: association by literature curation

Genes (46):
OGG1, ATM, XRCC4, ERCC4, CDA, GSTA1, PLAU, VDR, COMT, MGMT, GLI1, ERCC1, MYC, JUN, MPO, PPP1R13L, NAT2, GTF2H4, CYP3A4, GSTP1, MSH2, SPP1, CDK2, MUTYH, NQO1,
TP53, XRCC3, GSTT1, MLH1, SOD2, SULT1A1, ERCC2, XRCC1, DDR1, XPC, ERCC5, XPA, APEX1, GSTM1, COL6A1, RAD51, CCND1, ERCC3, NAT1, TGFB1, PARP1
